# Lipa

Organism: Mus musculus
Source: miEAA, miRTarBase mature

microRNAs (2):
- mmu-miR-324-3p
- mmu-miR-24-3p
